ACTL7B
Homo sapiens, Harmonizome dataset Pathway Commons Protein-Protein Interactions

actin-like 7B. The protein encoded by this gene is a member of a family of actin-related proteins (ARPs) which share significant amino acid sequence identity to conventional actins. Both actins and ARPs have an actin fold, which is an ATP-binding cleft, as a common feature. The ARPs are involved in diverse cellular processes, including vesicular transport, spindle orientation, nuclear migration and chromatin remodeling. This gene (ACTL7B), and related gene, ACTL7A, are intronless, and are located approximately 4 kb apart in a head-to-head orientation within the familial dysautonomia candidate region on 9q31. Based on mutational analysis of the ACTL7B gene in patients with this disorder, it was concluded that it is unlikely to be involved in the pathogenesis of dysautonomia. Unlike ACTL7A, the ACTL7B gene is expressed predominantly in the testis, however, its exact function is not known. [provided by RefSeq, Jul 2008] (NCBI Entrez Gene Database, 10880)

Link: http://www.ncbi.nlm.nih.gov/gene/10880
Set type: interacting protein
Association: protein-protein associations from low-throughput or high-throughput protein-protein interaction data
Measurement: association by data aggregation

Genes (1):
- APP (amyloid beta precursor protein)
